# kynurenine metabolic process (GO:0070189)

Organism: Caenorhabditis elegans
Source: WormEnrichr library GO Biological Process AutoRIF Predicted zscore
Set type: genes predicted for the term from their co-expression with genes already linked to it

Genes (200):
aat-5 abts-3 ace-1 ace-2 acy-1 acy-3 aex-3 aexr-3 atgp-1 atln-2 attf-4 avr-14 avr-15 bug-1 C14A4.12 C26D10.6 camt-1 ccb-1 ceh-18 cfi-1 cgt-1 ckr-2 clip-1 cor-1 cpna-5
ctbp-1 dbd-17 deb-1 dep-1 dgk-1 dmsr-1 dmsr-8 dop-2 dop-5 dpf-1 dyc-1 egl-10 egl-15 egl-19 egl-8 exc-5 exc-7 exp-2 F07A11.4 F07H5.4 F10E7.9 F10G7.5 F21D12.3 F28E10.1 F32B5.7
F35B12.10 F42C5.9 F54E4.3 F54G2.1 fbl-1 fbxl-4 feh-1 flp-13 flp-18 frm-3 frpr-16 frpr-9 fut-1 fut-8 gar-2 gbb-1 gbb-2 glt-4 gpa-7 gpcp-1 H11E01.3 hir-1 ifb-2 ifd-1 ifp-1
ilcr-1 inx-1 inx-15 inx-6 jnk-1 jph-1 K03A11.5 K05F1.6 kcc-2 kin-1 kin-2 kin-29 klp-3 klp-4 kvs-5 lec-3 lev-10 lgc-39 lgc-50 lim-9 lin-14 lin-2 lron-3 marc-5 mct-4
mec-1 mfsd-6 mgl-2 mpz-1 mrp-1 myo-6 ncs-2 ncx-2 ncx-4 nep-11 nep-2 nep-21 nep-26 nhl-1 nhr-1 nhr-120 nhr-3 nhr-45 nlg-1 nlp-3 npr-2 nrx-1 pat-2 pde-1 pde-4
pdfr-1 pef-1 pgp-10 pitp-1 plc-1 plx-2 ptl-1 ptp-1 pxl-1 qui-1 R07E3.1 rgs-6 rig-3 rpy-1 rskn-2 sad-1 saeg-1 seb-3 sem-4 shk-1 shl-1 sipa-1 slo-1 slo-2 snf-11
sng-1 soc-2 sorb-1 spv-1 srlf-32 srr-4 syd-1 T01E8.1 T12A7.2 T13H5.1 T21B6.3 T23F2.2 T28D6.4 tat-2 tax-6 tmc-1 tmem-24 tni-4 tom-1 tpa-1 tric-1B.1 trk-1 twk-7 twk-8 unc-1
unc-10 unc-103 unc-104 unc-13 unc-14 unc-18 unc-2 unc-41 unc-43 unc-58 unc-7 unc-79 unc-80 unc-82 unc-9 vha-15 vha-16 vha-20 vha-5 wdr-62 Y15E3A.4 Y70C5A.3 Y9C2UA.1 ZC455.1 ZK265.7
